Organism: Homo sapiens
Source: Harmonizome dataset PFOCR Pathway Figure Associations 2024
Set type: pathway
Association: protein-pathway associations extracted from figures in published literature
Measurement: association by literature curation

Genes (7):
MTTP ACAT2 ABCG5 ABCG8 HMGCR ACY1 TG

Gene list: PMC3216277__F1
Within the intestinal lumen, the micellar solubilization of sterols facilitates movement through the diffusion barrier overlying the surface of the absorptive cells (Pathway Figure Optical Character Recognition, )
Study: PMC3216277
Link: https://pfocr.wikipathways.org/figures/PMC3216277__F1.html
